Disease: progressive myoclonus epilepsy
Species: Homo sapiens
Database: Rat Genome Database disease ontology annotations
Description: A variable age at onset electroclinical syndrome characterized by a relentlessly progressive disease course until death.
Identifier: DOID:891
Synonyms: atypical inclusion body disease; atypical inclusion-body diseases; Biotin-Responsive Encephalopathies; Biotin Responsive Encephalopathy; Familial Progressive Myoclonic Epilepsy; May White syndrome
Parent terms: is a variable age at onset electroclinical syndrome; is a Myoclonic Epilepsies
Child terms with annotated genes: dentatorubral-pallidoluysian atrophy (1); sensory ataxic neuropathy, dysarthria, and ophthalmoparesis (5); progressive myoclonus epilepsy 4 (2); progressive myoclonus epilepsy 10 (1); progressive myoclonus epilepsy 3 (1); progressive myoclonus epilepsy 7 (1); progressive myoclonus epilepsy 6 (1); progressive myoclonus epilepsy 9 (1); progressive myoclonus epilepsy 8 (1); spinal muscular atrophy with progressive myoclonic epilepsy (1); MERRF Syndrome (12); Lafora disease (2); Unverricht-Lundborg syndrome (2); Progressive Myoclonus Epilepsy 12 (1); Progressive Myoclonus Epilepsy 11 (1); progressive myoclonus epilepsy 5 (5)
Evidence codes: EXP inferred from experiment; IAGP association of genotype and phenotype; IEP expression pattern; ISS sequence or structural similarity

Genes annotated directly (25):
- LOC129997381: IAGP from ClinVar PMID:17010495; IAGP from ClinVar PMID:28492532
- CLN5 (CLN5 lysosomal BMP synthase): IAGP from ClinVar; IAGP from ClinVar PMID:25741868
- OPTN (optineurin): IEP PMID:22318854
- NHLRC1 (NHL repeat containing E3 ubiquitin protein ligase 1): EXP from CTD PMID:25401298
- PRNP (prion protein (Kanno blood group)): EXP from CTD PMID:25401298
- SACS (sacsin molecular chaperone): EXP from CTD PMID:25401298
- EPM2A-DT (EPM2A divergent transcript): IAGP from ClinVar PMID:28492532
- GOSR2 (golgi SNAP receptor complex member 2): EXP from CTD; IAGP from ClinVar; IAGP from ClinVar PMID:28492532
- ATN1 (atrophin 1): EXP from CTD PMID:10814707
- EPM2A (EPM2A glucan phosphatase, laforin): EXP from CTD PMID:25401298; IAGP from ClinVar PMID:10932264; IAGP from ClinVar PMID:11175283; 12 more
- TBC1D24 (TBC1 domain family member 24): EXP from CTD PMID:25401298; IAGP from ClinVar PMID:25401298
- LRRC37A2 (leucine rich repeat containing 37 member A2): IAGP from ClinVar PMID:25741868; IAGP from ClinVar PMID:28492532
- KCTD7 (potassium channel tetramerization domain containing 7): IAGP from ClinVar PMID:16199547
- TSC1 (TSC complex subunit 1): EXP from CTD PMID:17484760
- SCARB2 (scavenger receptor class B member 2): IAGP from ClinVar PMID:16199547; IAGP from ClinVar PMID:17576681; IAGP from ClinVar PMID:18308289; 6 more
- CLN6 (CLN6 transmembrane ER protein): EXP from CTD PMID:25401298
- KCNC1 (potassium voltage-gated channel subfamily C member 1): EXP from CTD PMID:25401298; IAGP from ClinVar PMID:25401298
- PRICKLE1 (prickle planar cell polarity protein 1): IAGP from ClinVar PMID:17576681; IAGP from ClinVar PMID:25741868; IAGP from ClinVar PMID:28492532
- LOC130009913: IAGP from ClinVar PMID:25741868
- LOC126862578: IAGP from ClinVar PMID:28492532
- NEU1 (neuraminidase 1): EXP from CTD PMID:25401298
- PRICKLE2 (prickle planar cell polarity protein 2): IAGP from ClinVar; IAGP from ClinVar PMID:25741868; IAGP from ClinVar PMID:26467025; 1 more
- AFG3L2 (AFG3 like matrix AAA peptidase subunit 2): EXP from CTD PMID:25401298
- SERPINI1 (serpin family I member 1): EXP from CTD PMID:25401298
- CSTB (cystatin B): IAGP from ClinVar PMID:15329070; IAGP from ClinVar PMID:15483648; IAGP from ClinVar PMID:16199547; 5 more

Genes annotated directly: EXP from CTD (4):
CERS1 CHD2 LMNB2 PRDM8

Genes annotated directly: IAGP from ClinVar (4):
CLN3 TPP1 DNAJC5 PRICKLE2-AS1

Further genes annotated to more specific terms (21):
- ABCA2 (ATP binding cassette subfamily A member 2)
- ASAH1 (N-acylsphingosine amidohydrolase 1)
- FBN2 (fibrillin 2)
- IL1A (interleukin 1 alpha)
- IL1B (interleukin 1 beta)
- KCNH8 (potassium voltage-gated channel subfamily H member 8)
- MT-CYB (mitochondrially encoded cytochrome b)
- MT-TF (mitochondrially encoded tRNA phenylalanine)
- MT-TH (mitochondrially encoded tRNA histidine)
- MT-TI (mitochondrially encoded tRNA isoleucine)
- MT-TK (mitochondrially encoded tRNA lysine)
- MT-TL1 (mitochondrially encoded tRNA leucine 1 (UUA/G))
- MT-TP (mitochondrially encoded tRNA proline)
- MT-TR (mitochondrially encoded tRNA arginine)
- MT-TS1 (mitochondrially encoded tRNA serine 1 (UCN))
- MT-TS2 (mitochondrially encoded tRNA serine 2 (AGU/C))
- POLG (DNA polymerase gamma, catalytic subunit)
- POLGARF (POLG alternative reading frame)
- SEMA6B (semaphorin 6B)
- SLC7A6OS (solute carrier family 7 member 6 opposite strand)
- TWNK (twinkle mtDNA helicase)
